# benign familial infantile epilepsy

Organism: Homo sapiens
Source: Rat Genome Database disease ontology annotations
Evidence codes: IAGP association of genotype and phenotype

An infancy electroclinical syndrome that is characterized by afebrile partial complex or generalized tonic-clonic seizures occurring between 3 and 12 months of age with a good response to medication and no neurologic sequelae.

Genes annotated directly (3):
- JMJD1C (jumonji domain containing 1C): IAGP from ClinVar PMID:25741868
- SCN2A (sodium voltage-gated channel alpha subunit 2): IAGP from ClinVar; IAGP from ClinVar PMID:15048894; IAGP from ClinVar PMID:28492532
- CHRNA2 (cholinergic receptor nicotinic alpha 2 subunit): IAGP from ClinVar PMID:25741868

Further genes annotated to more specific terms (4):
- ATP1A2 (ATPase Na+/K+ transporting subunit alpha 2)
- MVP-DT (MVP divergent transcript)
- PRRT2 (proline rich transmembrane protein 2)
- SCN8A (sodium voltage-gated channel alpha subunit 8)

Identifier: DOID:0060169
Synonyms: benign familial infantile convulsion; benign familial infantile convulsions; benign familial infantile convulsions syndrome; benign familial infantile seizures; BFIC; BFIE
Parent terms: is a infancy electroclinical syndrome
Child terms with annotated genes: autosomal dominant nocturnal frontal lobe epilepsy 4 (1); benign familial infantile seizures 1 (1); benign familial infantile seizures 2 (1); benign familial infantile seizures 3 (2); benign familial infantile seizures 5 (1); Familial Infantile Convulsions and Paroxysmal Choreoathetosis (2)
